# double-stranded DNA binding

Organism: Homo sapiens
Source: Harmonizome dataset GO Molecular Function Annotations 2023
Set type: molecular function
Association: gene-molecular function associations from curated gene annotations
Measurement: association by literature curation

Interacting selectively and non-covalently with double-stranded DNA. (Gene Ontology, GO_0003690)

Genes (651):
ABL1, ADRA2A, AHR, AIM2, ALX1, ALX3, ALX4, APEX1, APTX, ARGFX, ARNT, ARNT2, ASCL1, ASCL2, ATF2, ATF3, ATF4, ATF6, ATF6B, ATF7, ATOH1, ATOH7, AZF1, BACH2, BANF1,
BARHL1, BARHL2, BARX2, BATF, BATF3, BBX, BCL11B, BCL6, BCL6B, BHLHA15, BHLHE22, BHLHE23, BHLHE40, BHLHE41, BMAL1, BORCS8-MEF2B, BSX, CAMTA1, CAMTA2, CDX1, CDX2, CDX4, CEBPB, CEBPD, CEBPE,
CEBPG, CENPS, CENPX, CGAS, CGGBP1, CLOCK, CPSF4, CREB1, CREB3, CREB3L1, CREB3L4, CREB5, CREM, CRX, CRY1, CUX1, CUX2, DBP, DDX11, DDX60, DHX9, DLX1, DLX2, DLX3, DLX4,
DLX5, DLX6, DMBX1, DMC1, DMRT1, DMRT3, DMRTA1, DMRTA2, DMRTC2, DPEP1, DPF1, DPRX, DRGX, DUX4L1, DUXA, E2F1, E2F2, E2F3, E2F4, E2F7, E2F8, EGFR, EGR1, EGR2, EGR3,
EGR4, ELF1, ELF2, ELF3, ELF4, ELF5, ELK1, ELK3, ELK4, EMX1, EMX2, EN1, EN2, EOMES, EPAS1, ERCC5, ERG, ESR1, ESRRA, ESRRB, ESRRG, ESX1, ETS2, ETV1, ETV2,
ETV3, ETV4, ETV5, ETV7, EVX1, EVX2, FBH1, FEN1, FERD3L, FEV, FIGLA, FLI1, FOS, FOSB, FOSL1, FOXA1, FOXA2, FOXA3, FOXB1, FOXC2, FOXD2, FOXD3, FOXE1, FOXG1, FOXI1,
FOXJ2, FOXJ3, FOXK1, FOXL2, FOXN2, FOXO3, FOXO4, FOXP1, FOXP3, FOXQ1, FOXR1, FOXR2, GABPA, GATA1, GATA2, GATA3, GATA4, GATA5, GATA6, GBX2, GCM1, GCM2, GFI1, GFI1B, GLI2,
GLI3, GLIS1, GLIS2, GMEB1, GMEB2, GRHL1, GSC, GSC2, GSX1, GSX2, GTF2H4, H1-0, H1-1, H1-10, H1-2, H1-3, H1-4, H1-5, H1-6, H1-7, H1-8, H1-9P, HAND2, HES1, HES2,
HES5, HES6, HES7, HESX1, HEY1, HEY2, HIC1, HIVEP1, HMBOX1, HMGB1, HMGB2, HMGB3, HMX1, HMX2, HNF4A, HNRNPU, HOXA1, HOXA10, HOXA11, HOXA13, HOXA2, HOXA4, HOXA5, HOXA6, HOXA7,
HOXA9, HOXB1, HOXB13, HOXB2, HOXB4, HOXB5, HOXB6, HOXB7, HOXB8, HOXB9, HOXC10, HOXC11, HOXC12, HOXC13, HOXC4, HOXC8, HOXC9, HOXD1, HOXD10, HOXD11, HOXD12, HOXD13, HOXD3, HOXD4, HOXD8,
HOXD9, HSF1, HSF2, HSF4, HSF5, HSFY1, IFI16, IFIT5, IGF2BP1, IRF2, IRF3, IRF4, IRF5, IRF6, IRF7, IRF8, IRF9, IRX1, IRX3, IRX5, ISL1, ISL2, ISX, JDP2, JUN,
JUNB, JUND, KDM5B, KIN, KLF10, KLF11, KLF12, KLF13, KLF15, KLF16, KLF17, KLF2, KLF3, KLF4, KLF5, KLF6, KLRG1, LBX1, LBX2, LEF1, LHX1, LHX4, LHX5, LHX6, LHX8,
LHX9, LIN28B, LMX1A, LMX1B, MACROH2A1, MAF, MAFF, MAFG, MAPT, MAU2, MAX, MBNL2, MECP2, MEF2C, MEF2D, MEIS2, MEIS3P1, MELTF, MEN1, MEOX1, MEOX2, MESP2, MIXL1, MLX, MNDA,
MNX1, MRE11, MSC, MSGN1, MSH2, MSH3, MSH4, MSH5, MSH6, MSX1, MSX2, MTERF1, MYBL2, MYCN, MYF6, MYOD1, MYOG, NANOG, NEIL3, NEUROD1, NEUROD2, NEUROG1, NEUROG2, NFAT5, NFATC1,
NFATC2, NFATC3, NFATC4, NFE2, NFIB, NFIC, NFIX, NFKB2, NHLH1, NHLH2, NKX2-3, NKX2-5, NKX2-8, NKX3-1, NKX3-2, NKX6-2, NKX6-3, NLRP1, NOTO, NPAS2, NR1D1, NR1D2, NR1I2, NR1I3, NR2C1,
NR2C2, NR2E1, NR2F1, NR2F6, NR3C1, NR3C2, NR4A1, NR4A2, NR5A1, NR5A2, NR6A1, NRL, NTHL1, NUCKS1, OLIG2, OLIG3, ONECUT1, ONECUT2, ONECUT3, OSR2, OTX1, OTX2, OVOL1, OVOL2, OXSR1,
PARK7, PAX1, PAX2, PAX3, PAX4, PAX6, PAX7, PAX8, PAX9, PBX1, PCID2, PDX1, PHOX2A, PHOX2B, PITX1, PITX2, PITX3, PKNOX1, PKNOX2, PNKP, POLG2, POLR3F, POU1F1, POU2F2, POU2F3,
POU3F1, POU3F2, POU3F4, POU4F1, POU4F3, POU5F1, POU6F1, PPARD, PPARG, PQBP1, PRDM1, PRDM4, PRKDC, PRKRA, PROP1, PROX1, PRRX2, PSG1, PSIP1, PSMC3IP, PTF1A, PURA, PYHIN1, RAD50, RAD51,
RAD51AP1, RAD51B, RARA, RARB, RARG, RBMS1, REXO4, RFX1, RFX2, RFX3, RFX4, RFX5, RFX7, RHOXF1, RHOXF2, RORB, RORC, RPS3, RUNX2, RUNX3, RXRA, RXRB, RXRG, SAFB, SATB1,
SCRT1, SCRT2, SETMAR, SHOX, SHOX2, SIX1, SIX2, SIX3, SIX4, SIX6, SKOR1, SKOR2, SMAD2, SMAD5, SMC3, SNAI1, SNAI2, SNAI3, SOHLH2, SOX10, SOX12, SOX14, SOX18, SOX3, SOX30,
SOX4, SOX7, SOX8, SOX9, SP2, SP6, SP8, SP9, SPDEF, SPIB, SPRTN, SREBF1, SREBF2, SRF, STAT1, SYCP1, TARDBP, TBX1, TBX15, TBX18, TBX19, TBX2, TBX20, TBX21, TBX3,
TBX6, TBXT, TCF12, TCF21, TCF4, TCF7, TCF7L1, TCFL5, TDG, TDP1, TEAD1, TEAD2, TEF, TERF1, TERF2, TFAP2A, TFAP2B, TFAP2C, TFAP2E, TFAP4, TFCP2, TFCP2L1, TFE3, TFEB, TFEC,
TGIF1, TGIF2, TGIF2LX, TGIF2LY, THRB, TLX2, TLX3, TOP1, UBA2, UBP1, UHRF1, UNCX, USF1, USF2, VAX1, VAX2, VENTX, VSX1, VSX2, WDR48, WT1, XBP1, XPA, XRCC5, XRCC6,
YBX1, YY1, YY2, ZBED1, ZBTB12, ZBTB14, ZBTB18, ZBTB2, ZBTB20, ZBTB22, ZBTB26, ZBTB32, ZBTB33, ZBTB37, ZBTB43, ZBTB45, ZBTB48, ZBTB7A, ZBTB7B, ZCCHC3, ZFP1, ZFP42, ZIC1, ZIC3, ZIC4,
ZIC5, ZMYND11, ZNF12, ZNF140, ZNF174, ZNF177, ZNF23, ZNF250, ZNF263, ZNF274, ZNF276, ZNF281, ZNF282, ZNF296, ZNF343, ZNF345, ZNF384, ZNF385D, ZNF396, ZNF410, ZNF444, ZNF445, ZNF449, ZNF454, ZNF460,
ZNF501, ZNF524, ZNF541, ZNF580, ZNF597, ZNF638, ZNF660, ZNF684, ZNF704, ZNF713, ZNF740, ZNF75A, ZNF76, ZNF768, ZNF771, ZNF784, ZNF787, ZNF821, ZSCAN1, ZSCAN16, ZSCAN23, ZSCAN29, ZSCAN31, ZSCAN4, ZSCAN5A,
ZSCAN9

Link: http://amigo.geneontology.org/amigo/term/GO:0003690
